pronephros morphogenesis
Danio rerio, FishEnrichr library Phenotype GeneRIF Predicted zscore

Set type: genes predicted for the term from their co-expression with genes already linked to it

Genes (90):
ahctf1 ajuba arf1 aspm aurka aurkb axin1 bmb bmp15 buc ca15b caprin2 cdc25b cdc6 cdh1 cdk2 cdt1 cldne cnot8 ctcf ctnna1 ctnnb2 cyp11a1.1 ddx39ab dnmt1
dock1 dtl dvl2 elavl1a ephb4b esco2 fbl fgfr1a flii fzd7b gdf3 gpc4 gspt1l hcfc1a hdac1 hells hmmr irag2 jmjd6 kif11 lnx2b mid1ip1l mtrex myh9a mylipa
ncapd2 ncaph nucleolin nus1 nusap1 pak4 pard6gb plk1 plxnb2a.1 pou5f3 prmt6 rac1a racgap1 rarab rbpja ror2 rrm2 ruvbl1 ryk sall4 sass6 slc25a25a slc2a10 smad5 smarca4a
snai1a sox11b sox19b ssrp1a st14a tjp3 tmprss4a tnpo2a top2a ttk uhrf1 unga vangl2 wls yap1
